Organism: Mus musculus
Source: MSigDB 2026.2.Mm, Mammalian Phenotype Ontology

Members (129):
Aldh1a2 Amn Apc Aph1a Axin1 Bmp4 Bmp7 Bmpr2 Bptf Cc2d2a Ccdc160 Ccnf Cdx2 Cep164 Cep20 Chd1 Cnbp Cnot9 Cripto Csk Ctnnb1 Ctnnbip1 Cyp26a1 Dact1 Dad1
Ddx6 Dkk1 Dlg3 Dll1 Dll3 Dnaaf2 Dnm1l Dpy30 Efnb2 Epb41l5 Exoc4 Fgf8 Fgfr1 Fgfr2 Flrt3 Fn1 Foxa2 Foxb1 Frs2 Furin Gata4 Gdf11 Gdf3 Gli2 Gt(ROSA)26Sor
Hand1 Hgs Hhex Hira Intu Itga5 Kdm6a Kif3a Kmt2a Kmt2b Ldb1 Lfng Lhx1 Lias Lmo2 Mapk1 Med12 Mesp2 Mib1 Mixl1 Mpi Nckap1 Ncstn Nodal Nog
Notch1 Nr6a1 Nsd1 Numb Opa1 Otx2 Paxip1 Pcgf6 Pgap6 Plpp3 Poglut1 Porcn Prdm15 Prkci Psen1 Pten Ptk2 Ptpn11 Qki Rad51d Rasa1 Rdh10 Ripply2 Rnaseh2b Ror2
Rpl10a Rps6ka6 Six3 Slc2a1 Smad1 Smad2 Smad4 Smad5 Sox17 Sp8 Strip1 Supt20 T Tcf15 Tcf7l1 Tctn1 Tctn2 Tenm4 Tmed2 Tmem132a Trim28 Txnrd1 Vcl Wls Wnt3
Wnt3a Zfp568 Zic2 Zic3

Gene list: MP_ABNORMAL_ROSTRAL_CAUDAL_AXIS_PATTERNING
anomaly in the development or formation of the axis that runs from the head to the tail of the body
Exact source: MP:0005221
